Disease: pelviscapular dysplasia
Species: Homo sapiens
Database: GenCC gene-disease validity submissions
Identifier: MONDO:0009845

Genes (1):
- TBX15 (T-box transcription factor 15): strong (autosomal recessive, Labcorp Genetics (formerly Invitae)) PMID:7103674 PMID:19068278; supportive (autosomal recessive, Orphanet) PMID:19068278 PMID:24039145; strong (autosomal recessive, PanelApp Australia) PMID:19068278 PMID:24039145; definitive (autosomal recessive, G2P) PMID:19068278 PMID:24039145
